Organism: Mus musculus
Source: miEAA, GO Annotations indirect mature

microRNAs (5):
mmu-miR-340-5p, mmu-miR-329-3p, mmu-miR-7b-5p, mmu-miR-362-3p, mmu-miR-181a-5p

microRNA set: N-terminal peptidyl-methionine acetylation (GO:0017196)
